Organism: Homo sapiens
Source: Rat Genome Database Pathway Ontology annotations
Evidence codes: ISS sequence or structural similarity

Genes annotated directly (4):
- EFNA1 (ephrin A1): ISS PMID:15561600
- EPHA3 (EPH receptor A3): ISS PMID:15561600
- EPHA7 (EPH receptor A7): ISS PMID:15561600
- EFNB1 (ephrin B1): ISS PMID:15561600

Pathway: altered ephrin - ephrin receptor bidirectional signaling pathway
An Eph/ephrin bidirectional axis that deviates from what its normal course should be. Aberrant Eph/ephrins axis has been implicated in a number of human cancers.
Identifier: PW:0000323
Parent terms: is a ephrin - ephrin receptor bidirectional signaling axis; is a altered cell-cell signaling pathway
